# unfractionated

Organism: Homo sapiens
Source: Harmonizome dataset GeneRIF Biological Term Annotations
Set type: biological term
Association: gene-biological term associations from literature-supported statements describing functions of genes
Measurement: association by literature curation

Genes (16):
- IL10 (interleukin 10)
- IL1R1 (interleukin 1 receptor type 1)
- ICAM1 (intercellular adhesion molecule 1)
- IL12B (interleukin 12B)
- RELA (RELA proto-oncogene, NF-kB subunit)
- STAT3 (signal transducer and activator of transcription 3)
- IL1B (interleukin 1 beta)
- IL6 (interleukin 6)
- DPP4 (dipeptidyl peptidase 4)
- HPSE (heparanase)
- MAPK14 (mitogen-activated protein kinase 14)
- SELE (selectin E)
- PF4 (platelet factor 4)
- STAB2 (stabilin 2)
- F10 (coagulation factor X)
- SERPINE1 (serpin family E member 1)
